microRNA set: ryanodine receptor complex (GO:1990425)
Species: Homo sapiens
Database: miEAA, GO Annotations indirect mature

microRNAs (74):
- hsa-miR-103a-3p
- hsa-miR-106a-3p
- hsa-miR-1250-3p
- hsa-miR-1277-5p
- hsa-miR-137-3p
- hsa-miR-151a-5p
- hsa-miR-151b
- hsa-miR-15a-5p
- hsa-miR-15b-5p
- hsa-miR-16-5p
- hsa-miR-181a-5p
- hsa-miR-181b-5p
- hsa-miR-181c-5p
- hsa-miR-181d-5p
- hsa-miR-195-5p
- hsa-miR-218-5p
- hsa-miR-25-3p
- hsa-miR-3125
- hsa-miR-3150b-3p
- hsa-miR-32-5p
- hsa-miR-320a-3p
- hsa-miR-33a-3p
- hsa-miR-3606-3p
- hsa-miR-363-3p
- hsa-miR-367-3p
- hsa-miR-3672
- hsa-miR-369-3p
- hsa-miR-374a-5p
- hsa-miR-374b-5p
- hsa-miR-375-3p
- hsa-miR-3916
- hsa-miR-3925-5p
- hsa-miR-410-3p
- hsa-miR-424-5p
- hsa-miR-4261
- hsa-miR-4262
- hsa-miR-4271
- hsa-miR-4282
- hsa-miR-433-3p
- hsa-miR-4496
- hsa-miR-451b
- hsa-miR-4725-3p
- hsa-miR-4784
- hsa-miR-497-5p
- hsa-miR-5011-5p
- hsa-miR-505-5p
- hsa-miR-513a-3p
- hsa-miR-513c-3p
- hsa-miR-541-5p
- hsa-miR-543
- hsa-miR-548a-3p
- hsa-miR-548ar-3p
- hsa-miR-548az-3p
- hsa-miR-548c-3p
- hsa-miR-548e-3p
- hsa-miR-548f-3p
- hsa-miR-5582-3p
- hsa-miR-561-5p
- hsa-miR-5681a
- hsa-miR-5692b
- hsa-miR-5692c
- hsa-miR-577
- hsa-miR-6077
- hsa-miR-6780b-5p
- hsa-miR-6783-5p
- hsa-miR-6830-5p
- hsa-miR-6835-3p
- hsa-miR-6838-5p
- hsa-miR-6859-5p
- hsa-miR-6864-3p
- hsa-miR-873-3p
- hsa-miR-889-3p
- hsa-miR-92a-3p
- hsa-miR-92b-3p
